Organism: Caenorhabditis elegans
Source: Gene Ontology annotations
Aspect: cellular component
Evidence codes: IBA biological aspect of ancestor; NAS non-traceable author statement

Genes annotated directly (5):
- top-3A (DNA topoisomerase 3): part of, NAS PMID:34252074; IBA
- him-6 (RecQ-like DNA helicase blm-1): part of, NAS PMID:34252074
- rmif-2 (RecQ-mediated genome instability protein 2 homolog): part of, NAS PMID:34252074
- rmh-1 (RecQ-mediated genome instability protein 1 homolog): part of, NAS PMID:34252074; IBA
- rmh-2 (RecQ-mediated genome instability protein 1): part of, IBA

GO term: RecQ family helicase-topoisomerase III complex
A complex containing a RecQ family helicase and a topoisomerase III homologue (a member of the topoisomerase type IA subfamily); may also include one or more additional proteins; conserved from E. coli to human.
Identifier: GO:0031422
Synonyms: RecQ helicase-Topo III complex
Parent terms: is a DNA helicase complex; part of chromosome
